Organism: Homo sapiens
Source: Enrichr library GTEx Tissues V8 2023
Set type: genes expressed above or below average in a tissue or tissue sample
Resource: https://gtexportal.org/home/

Up-regulated or higher (100):
UBA2, RRAS, FHL5, FOXC2, RASSF3, AVPR1A, ATL3, HEY2, CPED1, MAP7D3, DSTN, SMURF1, P2RX1, TBX18, TSC22D1, PTK2, CCDC107, SPOPL, KCNA5, FOXC1, SLMAP, WDR1, SH3BGRL, PLEKHG3, MOB2,
ESD, DACT3, SORBS1, TNS1, PACSIN2, HES4, HTR1B, PITPNB, PRKG1, CSRP1, ANGPTL1, KLHL26, AMIGO2, ACTA2, COL14A1, ZFHX3, CLIC4, JAG1, ROCK1, TGM2, MSRB3, CDH6, CRTC3, RHOB, NKD1,
PCSK7, KCTD10, ROR1, ITGA5, ARTN, TAGLN, RASL12, FRY, PLCE1, TLN1, JAK2, EFHD1, BCAM, PDK3, NTF3, ADIRF, LMOD1, TASP1, STS, CSRP2, SORBS2, TMTC1, PPP1R14A, MUSTN1, SELENOM,
SDK1, TMEM181, MYL9, SMIM10, MTHFD2, TBXA2R, CRLF1, RNF180, TRABD2B, FBXL3, TMEM38B, ACTN4, KCNAB1, FRK, SSBP3, NOTCH3, CNNM2, ADARB1, SBDS, C1QTNF1, MCAM, LPP, C11orf96, TNC, NTRK3

Set: Artery - Tibial Female 20-29
